Set: TG(14:1(9Z)/18:2(9Z,12Z)/20:4(8Z,11Z,14Z,17Z))
Species: Homo sapiens
Database: Harmonizome dataset HMDB Metabolites of Enzymes
Link: http://www.hmdb.ca/metabolites/HMDB48087
Set type: metabolite
Association: protein-metabolite associations by manual literature curation
Measurement: association by literature curation

Genes (34):
- CD36 (CD36 molecule (CD36 blood group))
- PNLIPRP2 (pancreatic lipase related protein 2 (gene/pseudogene))
- SLC27A1 (solute carrier family 27 member 1)
- DGAT1 (diacylglycerol O-acyltransferase 1)
- APOB (apolipoprotein B)
- PNLIP (pancreatic lipase)
- APOA1 (apolipoprotein A1)
- PNPLA3 (patatin like domain 3, 1-acylglycerol-3-phosphate O-acyltransferase)
- CPT2 (carnitine palmitoyltransferase 2)
- LIPG (lipase G, endothelial type)
- APOE (apolipoprotein E)
- MTTP (microsomal triglyceride transfer protein)
- LIPA (lipase A, lysosomal acid type)
- LIPF (lipase F, gastric type)
- CEL (carboxyl ester lipase)
- PNPLA4 (patatin like domain 4, phospholipase and triacylglycerol lipase)
- MOGAT3 (monoacylglycerol O-acyltransferase 3)
- P4HB (prolyl 4-hydroxylase subunit beta)
- LIPC (lipase C, hepatic type)
- CPT1B (carnitine palmitoyltransferase 1B)
- CPT1A (carnitine palmitoyltransferase 1A)
- MOGAT2 (monoacylglycerol O-acyltransferase 2)
- DGAT2 (diacylglycerol O-acyltransferase 2)
- APOA5 (apolipoprotein A5)
- MOGAT1 (monoacylglycerol O-acyltransferase 1)
- APOC3 (apolipoprotein C3)
- CETP (cholesteryl ester transfer protein)
- LPL (lipoprotein lipase)
- CES1 (carboxylesterase 1)
- MGLL (monoglyceride lipase)
- PLB1 (phospholipase B1)
- LIPE (lipase E, hormone sensitive type)
- APOA4 (apolipoprotein A4)
- PNLIPRP1 (pancreatic lipase related protein 1)
